# dendritic tuft

Organism: Homo sapiens
Source: Harmonizome dataset COMPARTMENTS Text-mining Protein Localization Evidence Scores
Set type: cellular component
Association: protein-cellular component associations from automated text-mining of biomedical literature
Measurement: association by text-mining

The terminal specialization found in some types of dendrites which consists of numerous small terminal branches, giving the dendrite a tufted appearance. (Gene Ontology, GO_0044296)

Genes (14):
FEZF2, CALB1, CNOT2, ISL1, BSN, CALB2, RELN, TRPC1, GRM1, SDF4, MARCHF7, GAD2, PVALB, MAP2
